Organism: Homo sapiens
Source: Harmonizome dataset GeneRIF Biological Term Annotations
Set type: biological term
Association: gene-biological term associations from literature-supported statements describing functions of genes
Measurement: association by literature curation

Genes (27):
ADM, AHR, AICDA, BCL2, CCND1, CD44, CDH1, CDKN2A, EGFR, GHRL, IL6, LEP, LTF, MCL1, MMP2, MMP9, NFE2L2, NPPA, NR1I2, NR1I3, P2RX4, PTGS2, SPRR3, TLR7, TLR9,
TP63, TPST1

Gene set: parotid
